protein-containing complex disassembly
Mus musculus, Gene Ontology annotations

The disaggregation of a protein-containing macromolecular complex into its constituent components.

Identifier: GO:0032984
Synonyms: protein complex disassembly
Parent terms: is a cellular component disassembly; is a protein-containing complex organization
Child terms with annotated genes: protein-DNA-RNA complex disassembly (1); translational termination (12); protein-DNA complex disassembly (24); protein-RNA complex disassembly (9); SNARE complex disassembly (4); protein import into peroxisome matrix, substrate release (5); protein depolymerization (36); vesicle uncoating (7); autophagosome maturation (50); exon-exon junction complex disassembly (1); chaperone-mediated autophagy translocation complex disassembly (1); beta-catenin destruction complex disassembly (1); ESCRT complex disassembly (1); TORC2 complex disassembly (1)
Aspect: biological process
Evidence codes: IEA electronic annotation; IGI genetic interaction; IMP mutant phenotype; ISO sequence orthology

Genes annotated directly (9):
- Ddit4 (DNA-damage-inducible transcript 4): acts upstream of or within, IMP PMID:18198340
- Nrg1 (neuregulin 1): acts upstream of or within, ISO
- Napa (N-ethylmaleimide sensitive fusion protein attachment protein alpha): involved in, ISO; IEA
- Hspa8 (heat shock protein family A (Hsp70) member 8): acts upstream of or within, ISO
- Akap5 (A kinase anchor protein 5): involved in, ISO
- Smad7 (SMAD family member 7): involved in, IEA; ISO
- Hdac6 (histone deacetylase 6): acts upstream of or within, IGI with Hsf1 PMID:17785525; IGI with Vcp PMID:17785525
- Nsf (N-ethylmaleimide sensitive fusion protein): involved in, ISO
- Napb (N-ethylmaleimide sensitive fusion protein attachment protein beta): involved in, ISO

Further genes annotated to more specific terms (143):
- Abce1 (ATP-binding cassette, sub-family E member 1)
- Afg2b (AFG2 AAA ATPase homolog B)
- Aqp2 (aquaporin 2)
- Arhgef1 (Rho guanine nucleotide exchange factor 1)
- Arid1a (AT-rich interaction domain 1A)
- Arid2 (AT-rich interaction domain 2)
- Atad2 (ATPase family, AAA domain containing 2)
- Atad2b (ATPase family, AAA domain containing 2B)
- Atg12 (autophagy related 12)
- Atg14 (autophagy related 14)
- Atp2a2 (ATPase, Ca++ transporting, cardiac muscle, slow twitch 2)
- Atp6v0a1 (ATPase, H+ transporting, lysosomal V0 subunit A1)
- Atp6v0a2 (ATPase, H+ transporting, lysosomal V0 subunit A2)
- Atp6v0a4 (ATPase, H+ transporting, lysosomal V0 subunit A4)
- Becn1 (beclin 1, autophagy related)
- Calm1 (calmodulin 1)
- Calm2 (calmodulin 2)
- Calm3 (calmodulin 3)
- Ccn2 (cellular communication network factor 2)
- Ccsap (centriole, cilia and spindle associated protein)
- Cebpg (CCAAT/enhancer binding protein gamma)
- Cfl1 (cofilin 1, non-muscle)
- Cfl2 (cofilin 2, muscle)
- Chmp1a (charged multivesicular body protein 1A)
- Chmp1b (charged multivesicular body protein 1B)
- Chmp2a (charged multivesicular body protein 2A)
- Chmp2b (charged multivesicular body protein 2B)
- Chmp3 (charged multivesicular body protein 3)
- Chmp4c (charged multivesicular body protein 4C)
- Chmp5 (charged multivesicular body protein 5)
- Chmp6 (charged multivesicular body protein 6)
- Chmp7 (charged multivesicular body protein 7)
- Cln3 (CLN3 lysosomal/endosomal transmembrane protein, battenin)
- Cltc (clathrin heavy chain)
- Dnajc17 (DnaJ heat shock protein family (Hsp40) member C17)
- Dnajc6 (DnaJ heat shock protein family (Hsp40) member C6)
- Dstn (destrin)
- Dyrk3 (dual-specificity tyrosine phosphorylation regulated kinase 3)
- Elp6 (elongator acetyltransferase complex subunit 6)
- Epg5 (ectopic P-granules 5 autophagy tethering factor)
- Etf1 (eukaryotic translation termination factor 1)
- Faf2 (Fas associated factor family member 2)
- Fignl1 (fidgetin-like 1)
- Firrm (FIGNL1 interacting regulator of recombination and mitosis)
- Gabarap (gamma-aminobutyric acid receptor associated protein)
- Gabarapl1 (GABA type A receptor associated protein like 1)
- Gabarapl2 (GABA type A receptor associated protein like 2)
- Gak (cyclin G associated kinase)
- Grwd1 (glutamate-rich WD repeat containing 1)
- Gsn (gelsolin)
- Gspt1 (G1 to S phase transition 1)
- Gspt2 (G1 to S phase transition 2)
- H2ac25 (H2A clustered histone 25)
- H2bc1 (H2B clustered histone 1)
- Hemk1 (HemK methyltransferase family member 1)
- Htt (huntingtin)
- Irgm1 (immunity-related GTPase family M member 1)
- Katnb1 (katanin p80 (WD40-containing) subunit B 1)
- Kif18a (kinesin family member 18A)
- Kif18b (kinesin family member 18B)
- Kif19a (kinesin family member 19A)
- Kif24 (kinesin family member 24)
- Kif2b (kinesin family member 2B)
- Kif2c (kinesin family member 2C)
- Kif5b (kinesin family member 5B)
- Klc1 (kinesin light chain 1)
- Lamp2 (lysosomal-associated membrane protein 2)
- Map1lc3a (microtubule-associated protein 1 light chain 3 alpha)
- Map1lc3b (microtubule-associated protein 1 light chain 3 beta)
- Mcoln1 (mucolipin 1)
- Mfsd8 (major facilitator superfamily domain containing 8)
- Mical1 (microtubule associated monooxygenase, calponin and LIM domain containing 1)
- Mical2 (microtubule associated monooxygenase, calponin and LIM domain containing 2)
- Mical3 (microtubule associated monooxygenase, calponin and LIM domain containing 3)
- Mpo (myeloperoxidase)
- Mrpl58 (mitochondrial ribosomal protein L58)
- Mrrf (mitochondrial ribosome recycling factor)
- Mtrf1 (mitochondrial translational release factor 1)
- Mtrf1l (mitochondrial translational release factor 1-like)
- Mtrfr (mitochondrial translation release factor in rescue)
- Myc (Myc proto-oncogene, bHLH transcription factor)
- Nckap5 (NCK-associated protein 5)
- Nckap5l (NCK-associated protein 5-like)
- Nedd1 (neural precursor cell expressed, developmentally down-regulated gene 1)
- Pex10 (peroxisomal biogenesis factor 10)
- Pex12 (peroxisomal biogenesis factor 12)
- Pex14 (peroxisomal biogenesis factor 14)
- Pex2 (peroxisomal biogenesis factor 2)
- Pex5 (peroxisomal biogenesis factor 5)
- Pif1 (PIF1 5'-to-3' DNA helicase)
- Pik3c3 (phosphatidylinositol 3-kinase catalytic subunit type 3)
- Pik3r4 (phosphoinositide-3-kinase regulatory subunit 4)
- Ppp1r9b (protein phosphatase 1, regulatory subunit 9B)
- Pym1 (PYM homolog 1, exon junction complex associated factor)
- Rhoa (ras homolog family member A)
- Rnf14 (ring finger protein 14)
- Rnf25 (ring finger protein 25)
- Rpl23 (ribosomal protein L23)
- Rubcnl (RUN and cysteine rich domain containing beclin 1 interacting protein like)
- Sgk1 (serum/glucocorticoid regulated kinase 1)
- Sh3gl1 (SH3-domain GRB2-like 1)
- Smarca4 (SWI/SNF related, matrix associated, actin dependent regulator of chromatin, subfamily a, member 4)
- Smarcb1 (SWI/SNF related BAF chromatin remodeling complex subunit B1)
- Smarcc1 (SWI/SNF related BAF chromatin remodeling complex subunit C1)
- Smarcc2 (SWI/SNF related BAF chromatin remodeling complex subunit C2)
- Smarcd1 (SWI/SNF related BAF chromatin remodeling complex subunit D1)
- Smarcd2 (SWI/SNF related BAF chromatin remodeling complex subunit D2)
- Smarcd3 (SWI/SNF related BAF chromatin remodeling complex subunit D3)
- Smarce1 (SWI/SNF related BAF chromatin remodeling complex subunit E1)
- Smn1 (survival motor neuron 1)
- Snap29 (synaptosomal-associated protein 29)
- Snapin (SNAP-associated protein)
- Snx14 (sorting nexin 14)
- Ssrp1 (structure specific recognition protein 1)
- Stmn1 (stathmin 1)
- Stmn2 (stathmin-like 2)
- Stmn3 (stathmin-like 3)
- Stmn4 (stathmin-like 4)
- Stmnd1 (stathmin domain containing 1)
- Stx17 (syntaxin 17)
- Stx1a (syntaxin 1A (brain))
- Supt16 (SPT16, facilitates chromatin remodeling subunit)
- Synj1 (synaptojanin 1)
- Tecpr1 (tectonin beta-propeller repeat containing 1)
- Tfip11 (tuftelin interacting protein 11)
- Tnp1 (transition protein 1)
- Traf2 (TNF receptor-associated factor 2)
- Trim21 (tripartite motif-containing 21)
- Twf1 (twinfilin actin binding protein 1)
- Twf2 (twinfilin actin binding protein 2)
- Ubqln1 (ubiquilin 1)
- Uvrag (UV radiation resistance associated gene)
- Vamp8 (vesicle-associated membrane protein 8)
- Vcp (valosin containing protein)
- Vil1 (villin 1)
- Vmp1 (vacuole membrane protein 1)
- Vps16 (VSP16 CORVET/HOPS core subunit)
- Vps33a (VPS33A CORVET/HOPS core subunit)
- Vps39 (VPS39 HOPS complex subunit)
- Vps4a (vacuolar protein sorting 4A)
- Vps4b (vacuolar protein sorting 4B)
- Wdr1 (WD repeat domain 1)
- Zfand1 (zinc finger, AN1-type domain 1)
